Organism: Xenopus tropicalis
Source: Alliance of Genome Resources disease annotations
Evidence codes: IEA electronic annotation

Associated genes (6):
- chd2 (chromodomain helicase DNA binding protein 2): implicated via orthology, IEA based on Chd2 (Mmu)
- chd6 (chromodomain helicase DNA binding protein 6): implicated via orthology, IEA based on chd-7 (Cel), kis (Dme)
- chd7 (chromodomain helicase DNA binding protein 7): implicated via orthology, IEA based on CHD7 (Hsa), Chd7 (Mmu), chd-7 (Cel), kis (Dme)
- chd8 (chromodomain helicase DNA binding protein 8): implicated via orthology, IEA based on chd-7 (Cel), kis (Dme)
- chd9 (chromodomain helicase DNA binding protein 9): implicated via orthology, IEA based on chd-7 (Cel), kis (Dme)
- tp53 (tumor protein p53): implicated via orthology, IEA based on Trp53 (Mmu)

Disease: CHARGE syndrome
A syndrome that is characterized by a pattern of congenital anomalies including choanal atresia and malformations of the heart, inner ear, and retina.
Identifier: DOID:0050834
Synonyms: CHARGE association; CHARGE Association--Coloboma, Heart Anomaly, Choanal Atresia, Retardation, Genital and Ear Anomalies; CHARGE Associations; CHARGE Syndromes; CHD7-RELATED CHARGE SYNDROME; familial CHARGE syndrome
Parent terms: is a syndrome; is a Multiple Abnormalities
